Organism: Mus musculus
Source: MSigDB 2026.2.Mm, GO cellular component

Members (6):
Csde1, Hnrnpd, Pabpc1, Pabpc6, Paip1, Syncrip

Set: GOCC_MCRD_MEDIATED_MRNA_STABILITY_COMPLEX
mCRD-mediated mRNA stability complex
Exact source: GO:0106002
